Capitella teleta: curated Gene Ontology annotations
Source: UniProt-GOA
Evidence codes: IPI physical interaction

identical protein binding (molecular function, GO:0042802)
- I6L8L2 (Neurotransmitter-gated ion-channel ligand-binding domain-containing protein): enables, IPI with UniProtKB:I6L8L2 PMID:22619328
